# ubiquinone binding

Organism: Gallus gallus
Source: Gene Ontology annotations
Aspect: molecular function
Evidence codes: IBA biological aspect of ancestor; IEA electronic annotation; ISS sequence or structural similarity

Binding to ubiquinone, a quinone derivative with a tail of isoprene units.

Genes annotated directly (5):
- MT-ND4: enables, IBA
- SDHD (succinate dehydrogenase complex subunit D): enables, ISS; IBA
- SDHB (succinate dehydrogenase complex iron sulfur subunit B): enables, ISS
- COQ10B (coenzyme Q10B): enables, IEA
- COQ10A (coenzyme Q10A): enables, IEA

Identifier: GO:0048039
Synonyms: coenzyme Q binding
Parent terms: is a quinone binding
